# pitolisant

Organism: Homo sapiens
Source: Probes & Drugs

Targets (18):
- HRH2 (histamine receptor H2): antagonist; biochemical pActivity 4.96
- HTR7 (5-hydroxytryptamine receptor 7): biochemical pActivity 5.96
- HRH4 (histamine receptor H4): antagonist; biochemical pActivity 4.0
- BCHE (butyrylcholinesterase): biochemical pActivity 5.08
- HRH3 (histamine receptor H3): inverse agonist, antagonist; biochemical pActivity 8.32; cellular pActivity 8.02; drug target
- SLC6A3 (solute carrier family 6 member 3): biochemical pActivity 5.07
- CHRM2 (cholinergic receptor muscarinic 2): cellular pActivity 4.82
- SLC6A2 (solute carrier family 6 member 2): biochemical pActivity 5.3
- TMEM97 (transmembrane protein 97): biochemical pActivity 8.15
- CACNA1C (calcium voltage-gated channel subunit alpha1 C): cellular pActivity 4.99
- SLC6A4 (solute carrier family 6 member 4): biochemical pActivity 5.0
- ADRA2C (adrenoceptor alpha 2C): biochemical pActivity 5.22
- CHRM4 (cholinergic receptor muscarinic 4): biochemical pActivity 6.05
- HTR2C (5-hydroxytryptamine receptor 2C): biochemical pActivity 5.7
- SCN5A (sodium voltage-gated channel alpha subunit 5): cellular pActivity 4.5
- KCNH2 (potassium voltage-gated channel subfamily H member 2): blocker; biochemical pActivity 5.77; cellular pActivity 5.77
- SIGMAR1 (sigma receptor chaperone 1): biochemical pActivity 9.04
- HRH1 (histamine receptor H1): antagonist; biochemical pActivity 5.78; cellular pActivity 5.94
